Organism: Homo sapiens
Source: CellMarker 2.0
Tissue: Stomach
Condition: Gastric cancer

Marker genes (23):
- RPL7 (ribosomal protein L7): experiment (PMID 32685004)
- RPL9 (ribosomal protein L9): experiment (PMID 32685004)
- IL7R (interleukin 7 receptor): experiment (PMID 32685004)
- TRBC2 (T cell receptor beta constant 2): experiment (PMID 32685004)
- FYB1 (FYN binding protein 1): reported as FYB; experiment (PMID 32685004)
- GIMAP7 (GTPase, IMAP family member 7): experiment (PMID 32685004)
- EIF3E (eukaryotic translation initiation factor 3 subunit E): experiment (PMID 32685004)
- NBEAL1 (neurobeachin like 1): experiment (PMID 32685004)
- LTB (lymphotoxin beta): experiment (PMID 32685004)
- TRAC (T cell receptor alpha constant): experiment (PMID 32685004)
- CD3D (CD3 delta subunit of T-cell receptor complex): experiment (PMID 32685004)
- RPS6 (ribosomal protein S6): experiment (PMID 32685004)
- CD2 (CD2 molecule): experiment (PMID 32685004)
- RPS3A (ribosomal protein S3A): experiment (PMID 32685004)
- LEF1 (lymphoid enhancer binding factor 1): experiment (PMID 32685004)
- CD3E (CD3 epsilon subunit of T-cell receptor complex): experiment (PMID 32685004)
- RPL30 (ribosomal protein L30): experiment (PMID 32685004)
- RPL34 (ribosomal protein L34): experiment (PMID 32685004)
- CD3G (CD3 gamma subunit of T-cell receptor complex): experiment (PMID 32685004)
- AAK1 (AP2 associated kinase 1): experiment (PMID 32685004)
- LDHB (lactate dehydrogenase B): experiment (PMID 32685004)
- TCF7 (transcription factor 7): experiment (PMID 32685004)
- NOSIP (nitric oxide synthase interacting protein): experiment (PMID 32685004)

Cell type: CD4+ T cell, Stomach, Gastric cancer
Cell Ontology: CL:0000624
Papers: Nuclear MYH9-induced CTNNB1 transcription, targeted by staurosporin, promotes gastric cancer cell anoikis resistance and metastasis. Theranostics 2020 (PMID 32685004)
